# sensitive to 4-fluorophenylalanine

Organism: Schizosaccharomyces pombe
Source: PomBase single-locus phenotype annotations

A phenotype observed in the vegetative growth phase of the life cycle in which cells show increased sensitivity to 4-fluorophenylalanine. Cells stop growing (and may die) at a concentration of 4-fluorophenylalanine that allows wild type cells to grow.

Genes whose perturbation gives this phenotype (1):
- sep1 (DNA-binding forkhead transcription factor Sep1): sep1-1 (unknown, Not assayed or wild type, cell growth assay) PMID:8505375

Identifier: FYPO:0006826
Synonyms: hypersensitive to 4-fluorophenylalanine; sensitive to 4-fluorophenylalanine during vegetative growth; sensitive to p-fluoro-phenylalanine; sensitive to p-fluorophenylalanine
Parent terms: is a increased sensitivity to chemical during vegetative growth
